membrane (part 2 of 2)
Drosophila melanogaster, Gene Ontology annotations

A lipid bilayer along with all the proteins and protein complexes embedded in it and attached to it.

Identifier: GO:0016020
Parent terms: is a cellular anatomical structure
Child terms with annotated genes: annulate lamellae (2); plasma membrane (1932); clathrin-coated pit (14); outer membrane (104); extrinsic component of membrane (69); organelle membrane (1540); phagophore assembly site membrane (12); nuclear outer membrane-endoplasmic reticulum membrane network (536); coated membrane (36); side of membrane (135); plasma membrane region (461); membrane protein complex (615); membrane microdomain (10)
Aspect: cellular component
Further genes annotated only to more specific terms: 1628
Evidence codes: EXP inferred from experiment; IBA biological aspect of ancestor; IC inferred by curator; IDA direct assay; IEA electronic annotation; IKR key residues; IMP mutant phenotype; ISM sequence model; ISS sequence or structural similarity; NAS non-traceable author statement; TAS traceable author statement

Genes annotated directly, continued:
- Or43a: located in, NAS PMID:10069338; NAS PMID:10089887; NAS PMID:11481464; IEA
- Or43b: located in, NAS PMID:10069338; NAS PMID:10458908; IEA
- Or46a: located in, NAS PMID:10069338; NAS PMID:10089887; NAS PMID:10458908; IEA
- Or47a: located in, NAS PMID:10069338; NAS PMID:10089887; IEA
- Or47b: located in, NAS PMID:10069338; IEA
- Or49a: located in, NAS PMID:10458908; IEA
- Or49b: located in, NAS PMID:10458908; IEA
- Or59a: located in, NAS PMID:10069338; NAS PMID:10089887; IEA
- Or59b: located in, NAS PMID:10069338; NAS PMID:10089887; IEA
- Or59c: located in, NAS PMID:10069338; NAS PMID:10089887; IEA
- Orct: located in, NAS PMID:9409773; IEA
- Ork1: located in, IDA PMID:19564427; IEA
- ort: located in, IEA; ISM PMID:11714703
- otk: located in, ISM PMID:25010066
- otk2: located in, ISM PMID:25010066
- oxt: located in, NAS PMID:11929872; IEA
- oys: is active in, IBA | located in, IDA PMID:19864461; IEA
- p24-1 (p24-related-1): located in, IEA; ISM PMID:15145531
- p24-2: located in, IEA; ISM PMID:15145531
- pain: located in, NAS PMID:12814565; IEA
- Patj: located in, EXP PMID:10102271; IEA
- pck: located in, IEA; ISM PMID:22930751
- Pde6: located in, IDA PMID:16232123; IDA PMID:18503409
- Pdfr: located in, NAS PMID:16242407; IEA; ISM PMID:11381038
- pen-2: located in, NAS PMID:12660785; IEA
- Pgam5: located in, ISM PMID:19590015
- PGRP-LC: located in, NAS PMID:11106397; EXP PMID:11872802; EXP PMID:22496930; IEA
- pHCl-1: located in, IDA PMID:15713676; IEA
- phtf: is active in, ISM PMID:36803935 | located in, IEA
- PK1-R: located in, IEA; ISM PMID:11381038
- PK2-R1: located in, IEA; ISM PMID:11381038
- PK2-R2: located in, IEA; ISM PMID:11381038
- ppk20: located in, IEA; ISS; ISM
- Prip: located in, IEA; ISS PMID:15800049
- Proc-R: located in, IEA; ISS PMID:10908591; ISM PMID:11381038
- prom: located in, IEA; ISM PMID:17036004
- Psn: located in, NAS PMID:12660785; IEA
- pyx (pyrexia): located in, IC PMID:15731759; IEA
- RanBPM: located in, IDA PMID:18762575; IEA
- Ras85D: located in, IDA PMID:18503409; IEA
- rasp: located in, NAS PMID:11486055; NAS PMID:11509241; NAS PMID:11861468; IEA
- rdgB: located in, TAS PMID:9334340
- Rdl: located in, NAS PMID:8016117; IEA
- Rep: located in, ISS PMID:10082978
- rg (rugose): is active in, IBA | located in, IDA PMID:9334242; IEA
- Rh2 (Rhodopsin 2): located in, IEA; ISS PMID:10908591
- Rh3: located in, IEA; ISS PMID:10908591
- Rh4: located in, IEA; ISS PMID:10908591
- Rh5 (Rhodopsin 5): is active in, ISS PMID:8982159; ISS PMID:9165115 | located in, IEA
- Rh6: located in, IEA; ISS PMID:10908591
- Rh7: located in, IEA; ISS PMID:10908591
- rho: located in, IEA; ISM PMID:11672525
- RIC-3: is active in, ISM PMID:18208544
- rk: located in, IEA; ISM PMID:11381038
- Rlb1: located in, IDA PMID:7873789
- Rop: located in, TAS PMID:12667755; IEA
- Ror (Ror): located in, NAS PMID:8394009; IEA
- rost: is active in, IBA | located in, IDA PMID:9230076; IEA
- rtet: is active in, ISM PMID:28878041 | located in, IEA
- rtp: located in, EXP PMID:20107052; EXP PMID:25822849; IEA
- rut: located in, IDA PMID:1739965; IEA
- RYa-R: located in, IEA; ISS PMID:10908591; ISM PMID:11381038
- RyR: located in, NAS PMID:8276118; IEA
- scb: located in, IDA PMID:23426364
- schlank: located in, IEA; ISM PMID:19834458
- Sec22 (Secretory 22): located in, ISS PMID:15544955
- Sec6: located in, IDA PMID:15897260
- Sec8: located in, IDA PMID:15897260
- Sema1a: located in, IEA; ISS PMID:8269517
- Sh: is active in, IBA | located in, IDA PMID:17488813; IEA
- Sid: located in, IDA PMID:25083901
- SIFaR: located in, IEA; ISM PMID:11381038
- sing: located in, IEA; ISM PMID:17537424
- sip3 (septin interacting protein 3): located in, ISM PMID:19805114
- SK: located in, IDA PMID:21957252; IEA; ISS
- sll: located in, NAS PMID:12716889; IEA
- slo (slowpoke): located in, IDA PMID:8973172; IEA
- sloth2 (sloth 2): located in, ISM PMID:36346220
- SMSr (Sphingomyelin synthase related): located in, NAS PMID:14685263
- sNPF-R: located in, IEA; ISM PMID:11381038
- snz: located in, ISM PMID:18478054
- SP1173: is active in, IBA; ISM PMID:28878041 | located in, IEA
- spi: located in, IDA PMID:7601354
- spin: is active in, IBA; ISM PMID:28878041
- Sply: located in, ISM PMID:12702658
- Spp: located in, IDA PMID:17517891; IEA
- SppL: located in, IDA PMID:17517891; IEA
- SREBP: located in, IDA PMID:8577739
- SrpRalpha: located in, NAS PMID:15901661
- SrpRbeta: located in, NAS PMID:15901661
- stan: located in, NAS PMID:10490098; NAS PMID:10556066; IEA; ISM PMID:10490098
- stg1: located in, IEA; ISM PMID:16818877
- Stim: located in, NAS PMID:15866891
- strat: is active in, IBA | located in, ISS
- Sugb: is active in, IBA; ISM PMID:28878041 | located in, IEA
- svr: located in, EXP PMID:16556608; EXP PMID:16676361; IEA
- syd: located in, ISS PMID:11106729
- Syx16: located in, IDA PMID:12414991; IEA
- Tao: located in, IDA PMID:26954546; IEA
- Task6: located in, IDA PMID:17074048; IEA
- Task7: located in, IDA PMID:17074048; IEA
- Teh1: located in, ISM PMID:16325765
- Teh2: located in, ISM PMID:16325765
- Teh3: located in, ISM PMID:16325765
- Teh4: located in, ISM PMID:16325765
- TkR86C: located in, IEA; ISS PMID:10908591; ISM PMID:11381038
- TkR99D: located in, IEA; ISM PMID:11381038
- TM4SF: located in, IEA; ISS PMID:11122467; ISM PMID:12370414
- Tmx3: located in, ISS PMID:12766950
- Tre1: located in, IEA; ISS PMID:10908591
- TrissinR: located in, IEA; ISS PMID:10908591; ISM PMID:11381038
- trp: located in, NAS PMID:2516726; IEA
- TrpA1: located in, IC PMID:12815418; IEA
- trpl: located in, EXP PMID:11931743; NAS PMID:1314616; IEA
- Tsp26A: located in, IEA; ISS PMID:11122467; ISM PMID:12370414
- Tsp29Fa: located in, IEA; ISM PMID:12370414
- Tsp29Fb: located in, IEA; ISM PMID:12370414
- Tsp2A (Tetraspanin 2A): located in, IEA; ISM PMID:12370414
- Tsp33B: located in, IEA; ISM PMID:12370414
- Tsp39D: located in, IEA; ISM PMID:12370414
- Tsp3A: located in, IEA; ISM PMID:12370414
- Tsp42A: located in, IEA; ISS PMID:11122467; ISM PMID:12370414
- Tsp42Ea: located in, IEA; ISM PMID:12370414
- Tsp42Eb: located in, IEA; ISM PMID:12370414
- Tsp42Ec: located in, IEA; ISM PMID:12370414
- Tsp42Ed: located in, IEA; ISM PMID:12370414
- Tsp42Ee: located in, IEA; ISM PMID:12370414
- Tsp42Ef: located in, IEA; ISS PMID:11122467; ISM PMID:12370414
- Tsp42Eg: located in, IEA; ISM PMID:12370414
- Tsp42Eh: located in, IEA; ISM PMID:12370414
- Tsp42Ei: located in, IEA; ISM PMID:12370414
- Tsp42Ej: located in, IEA; ISS PMID:11122467; ISM PMID:12370414; ISM PMID:14963491
- Tsp42Ek: located in, IEA; ISM PMID:12370414
- Tsp42El: located in, IEA; ISS PMID:11122467; ISM PMID:12370414
- Tsp42En: located in, IEA; ISM PMID:12370414
- Tsp42Eo (Tetraspanin 42Eo): located in, IEA; ISM PMID:12370414
- Tsp42Ep: located in, IEA; ISM PMID:12370414
- Tsp42Eq: located in, IEA; ISM PMID:12370414
- Tsp42Er: located in, IEA; ISM PMID:12370414
- Tsp47F: located in, IEA; ISM PMID:12370414
- Tsp5D: located in, IEA; ISM PMID:12370414
- Tsp66A: located in, IEA; ISS PMID:11122467; ISM PMID:12370414
- Tsp66E: located in, IEA; ISM PMID:12370414
- Tsp68C: located in, IEA; ISS PMID:11122467
- Tsp74F: located in, IEA; ISM PMID:12370414
- Tsp86D: located in, IEA; ISS PMID:11122467; ISM PMID:12370414
- Tsp96F: located in, IEA; ISM PMID:12370414
- Tsp97E (Tetraspanin 97E): located in, IEA; ISS PMID:11122467; ISM PMID:12370414
- ttv: located in, NAS PMID:9665133; IEA
- tty: located in, IEA; ISM PMID:16219661
- TyrR: located in, IEA; ISS PMID:10908591
- TyrRII: located in, IEA; ISS PMID:10908591
- Ugt35A1: located in, ISM PMID:10187818
- Ugt35B1: located in, IEA; ISM PMID:10187818
- Ugt37A1: located in, ISM PMID:10187818
- Ugt37B1: located in, ISM PMID:10187818
- VGlut: located in, IEA; ISM PMID:17394549
- wdp: located in, ISM PMID:11804792
- Xport-B: located in, IDA PMID:26456832
- zpg (zero population growth): located in, NAS PMID:11973283; IEA

Genes annotated directly: located in, IEA (1229):
140up 18w 5-HT2B ABCB7 Abcd1 Abcd3 Ac78C Acer Ae2 Afg3l2 Agpat1 Agpat2 Alg2 Alk alka alph alpha-Man-Ia alpha-Man-Ic alpha4GT1 amrt Amt Ance Ance-2 Ance-4 Ance-5
anchor Ank Ank2 Ant2 AP-2alpha AP-2mu AP-2sigma Appl AQP aralar1 Arf6 Arfrp1 Arl6IP1 arm arr Arv1 Asap Atet Atf6 Atg8a atilla ATP6AP2 ATP7 Atpalpha ATPsynbeta
ATPsynbetaL ATPsynC ATPsynE ave axo babo Balat Baldspot bbc bc10 Best1 Best2 Best3 Best4 Bet1 beta3GalTII beta4GalNAcTB bisc BNIP3 boi boss brn btl btsz Buffy
bumpel bw bwa C901 Ca-alpha1D Ca-alpha1T Ca-Ma2d cac Cad74A Cad86C Cad87A Cad88C Cad89D Cad96Ca Cad96Cb Cad99C CadN2 CAH13 CAH14 CAH15 Cals Calx capu CarT Catsup
Cdc50 Cds Cftr CG10019 CG10096 CG10097 CG10165 CG10337 CG10338 CG10344 CG10353 CG10413 CG10444 CG10470 CG10481 CG10486 CG10505 CG10616 CG10674 CG10702 CG10761 CG10866 CG10920 CG10936 CG11007
CG1103 CG11069 CG11110 CG11127 CG11147 CG11155 CG11162 CG11269 CG11357 CG11384 CG11438 CG11601 CG1161 CG11655 CG11703 CG11760 CG11836 CG11857 CG11898 CG11951 CG12025 CG12061 CG12159 CG12268 CG12341
CG12355 CG12502 CG12531 CG12645 CG1265 CG12715 CG12730 CG1275 CG12773 CG12910 CG12929 CG13029 CG13077 CG13078 CG1317 CG13248 CG13384 CG13398 CG13409 CG13426 CG13442 CG13510 CG13511 CG13516 CG13559
CG13603 CG13605 CG13654 CG13784 CG13833 CG13887 CG13907 CG13937 CG13978 CG14024 CG1407 CG14070 CG14160 CG1418 CG14186 CG14195 CG14196 CG14234 CG14275 CG14340 CG14401 CG1441 CG14483 CG14591 CG14613
CG14621 CG14644 CG14646 CG14694 CG14736 CG14767 CG14777 CG14778 CG14855 CG14856 CG14857 CG14877 CG14893 CG14971 CG15012 CG1504 CG15211 CG15450 CG15531 CG15614 CG15642 CG1572 CG15743 CG15803 CG15814
CG1607 CG1628 CG1662 CG16700 CG16727 CG16736 CG16868 CG16904 CG17036 CG17075 CG17167 CG17195 CG17196 CG17197 CG17198 CG17207 CG17270 CG17287 CG17560 CG17562 CG17600 CG17646 CG17715 CG17717 CG17751
CG17752 CG17776 CG17821 CG17841 CG17929 CG17930 CG17991 CG18324 CG18327 CG18418 CG18558 CG18609 CG18635 CG18735 CG18788 CG18810 CG1907 CG1998 CG2126 CG2187 CG2611 CG2616 CG2901 CG2930 CG2938
CG2983 CG30008 CG30036 CG30037 CG30048 CG30156 CG30196 CG30269 CG30273 CG30284 CG3038 CG30423 CG30427 CG3061 CG3078 CG31121 CG31141 CG31183 CG3119 CG31262 CG31358 CG31431 CG31445 CG31460 CG3149
CG31522 CG31523 CG3164 CG31668 CG31675 CG31676 CG31689 CG31743 CG31760 CG31792 CG31793 CG31904 CG31998 CG32053 CG32054 CG32066 CG32069 CG32079 CG32081 CG32091 CG32107 CG3216 CG32225 CG32260 CG32262
CG32263 CG32280 CG32301 CG32305 CG32320 CG32447 CG32448 CG32512 CG32579 CG32638 CG32669 CG3277 CG32795 CG32847 CG33061 CG33110 CG33116 CG33124 CG33169 CG33177 CG33178 CG33181 CG33203 CG33253 CG3328
CG33303 CG33310 CG3355 CG33635 CG33673 CG33934 CG33958 CG34056 CG34057 CG34228 CG34242 CG34357 CG34430 CG34445 CG34451 CG34452 CG3500 CG3592 CG3618 CG3625 CG3634 CG3652 CG3655 CG3662 CG3803
CG4020 CG4101 CG42260 CG42269 CG42324 CG42340 CG4239 CG4250 CG42540 CG42542 CG42565 CG42566 CG42637 CG42638 CG42658 CG42685 CG42750 CG42826 CG43326 CG43346 CG43373 CG43693 CG43795 CG43968 CG44098
CG44153 CG44247 CG4459 CG4462 CG4465 CG4467 CG4483 CG44837 CG45049 CG45067 CG45263 CG4613 CG4615 CG4630 CG4645 CG4676 CG4822 CG4907 CG4914 CG4942 CG4956 CG4960 CG4972 CG4984 CG4991
CG4995 CG5002 CG5021 CG5104 CG5149 CG5196 CG5250 CG5254 CG5262 CG5282 CG5326 CG5342 CG5382 CG5404 CG5510 CG5532 CG5535 CG5539 CG5592 CG5646 CG5687 CG5805 CG5853 CG5880 CG5885
CG5906 CG6006 CG6051 CG6125 CG6126 CG6149 CG6154 CG6184 CG6230 CG6231 CG6293 CG6329 CG6356 CG6398 CG6495 CG6550 CG6553 CG6574 CG6583 CG6659 CG6660 CG6739 CG6790 CG6845 CG6878
CG6893 CG6901 CG6927 CG6928 CG6938 CG6962 CG7011 CG7084 CG7149 CG7218 CG7255 CG7289 CG7309 CG7333 CG7335 CG7342 CG7432 CG7458 CG7497 CG7514 CG7523 CG7530 CG7536 CG7627 CG7720
CG7739 CG7781 CG7806 CG7872 CG7888 CG7912 CG7943 CG7970 CG7990 CG8026 CG8028 CG8034 CG8051 CG8112 CG8195 CG8237 CG8303 CG8306 CG8314 CG8323 CG8379 CG8389 CG8468 CG8500 CG8501
CG8534 CG8630 CG8654 CG8668 CG8673 CG8708 CG8785 CG8837 CG8860 CG8916 CG8925 CG9109 CG9132 CG9164 CG9231 CG9240 CG9254 CG9270 CG9395 CG9444 CG9458 CG9459 CG9536 CG9582 CG9662
CG9663 CG9664 CG9702 CG9717 CG9743 CG9747 CG9903 Chc chk Cirl Clc ClC-a CLS clumsy cn CngA CngB Cngl cni cnir CNT1 CNT2 Cog2 Cog3 Coq2
Corin Cox10 Cpes crim Csk Csp Ctr1A Ctr1B Ctr1C Cubn2 Cyp12c1 Cyp12d1-p Cyp303a1 Cyp49a1 Cyt-c1 Cyt-c1L Dad1 Dap160 DAT DCTN2-p50 Dd Desat1 Desat2 Dg Dhit
Dhod Dic1 Dic2 Dic3 Dic4 dlg1 Dmtn Dnz1 dos Dpp10 ds Dscam1 Dscam2 Dscam3 Dscam4 dsd dsh Duox E23 eag ed Edem1 Edem2 Egfr egr
Ekar Elk Elo68alpha Elo68beta eloF Elovl7 EMC3 EMC6 EMC7 emei EndoU Eph Ephrin ergic53 Esp Esyt2 et eys Fa2h Fad2 fan FANCI Fas2 Fas3 fend
Fic Fife firl flfl Flo2 fng foi fra frc fred fs(1)h fsd ft FucT6 FucTA FucTB FucTC FucTD Fur2 fwe GAA1 Galphao GalT1 gammaSnap1 gammaSnap2
GAPsec garz gb GC1 GC2 Gga Gint3 GlcAT-I GlcAT-P GlcAT-S GluRIA GluRIB GluRIIA GluRIIB GluRIIC GluRIID GluRIIE gol Gpat4 Gpo1 Gpo2 Gpo3 Gprk2 Gr10b Gr47a
Gr59a Gr59b Gr64e Gr93d GramD1B Grik Gyc32E Hacd1 hbs Herp Hip14 Hmt-1 hrm Hs2st Hs6st Hsepi htl HtrA2 Hydr2 iav Icmt ifc Ih Indy Indy-2
InR Invadolysin Itpr JhI-21 jp JTBR JYalpha KaiR1D kar kcc KdelR kek4 kirre kkv klar kmr koi Kr-h2 Ktch kud kug kumpel l(1)G0289 l(2)03659 Lamp1
Lar LBR Lcch3 Ldsdh1 Lkb1 Loxl1 Loxl2 LpR2 LRP1 M6 Marf Mayo Mct1 Mec2 Megf8 mesh metro mew mfr MFS16 MFS18 MFS3 Mgat2 Mgat3 mgl
Mgstl Mid1 mino mnd modSP Mpcp1 Mpcp2 Mppe Mpv17 MRP Mrp4 Mrp5 Msp300 MstProx mt:CoI mt:CoII mt:CoIII mt:ND1 mt:ND5 Mtch mthl15 Myt1 na nAChRalpha1 nAChRalpha2
nAChRalpha3 nAChRalpha4 nAChRalpha7 nAChRbeta1 nAChRbeta2 nAChRbeta3 NaCP60E nan NaPi-III Ncc69 ND-23 ND-30 ND-75 ND-B16.6 ND-B17.2 ND-MLRQ Ndae1 Ndfip nemy Nha1 Nha2 Nhe1 Nhe2 Nhe3 NijA
NijB NijC Nil ninaE NKCC nkt Nox Np nrm Nrt Nrx-1 Nrx-IV nSMase nSyb NtR NUCB1 nvd Oatp26F Oatp30B Oatp33Ea Oatp33Eb Oatp58Da Oatp58Db Oatp58Dc Oatp74D
Oct-TyrR Octalpha2R olf413 Or10a Or13a Or19a Or1a Or30a Or35a Or42a Or42b Or45a Or45b Or56a Or63a Or65a Or65b Or65c Or67a Or67b Or67c Or67d Or69a Or71a Or74a
Or7a Or82a Or83a Or83c Or85a Or85b Or85c Or85d Or85e Or85f Or88a Or92a Or94a Or94b Or98a Or98b Or9a Orco Orct2 ORMDL Osbp OstDelta osy OtopLa OtopLb
OtopLc out ox OXA1L Pal1 para path Patsas pcx Pex13 Pex23 Pex6 PGAP5 PGRP-LF Phb1 Phb2 pHCl-2 Phm phtm Pi4KIIalpha PICK1 Piezo PIG-C PIG-G PIG-M
PIG-N PIG-P PIG-Q PIG-U PIG-Wa PIG-Wb pip Pis PKD Pkn plh PMCA PMP34 pns Prestin promL prt ptc Ptp10D Ptp4E Ptp52F Ptp61F Ptp69D Ptp99A Ptr
put Pvf1 Pvf2 Pvf3 Pvr PXo Pzl Rab27 Rab30 Rab32 Rala Rap1 Ras64B rdgA rdog Recs1 ReepA ReepB Reepl1 Remo Ret RFeSP Rh50 Rheb rho-4
rho-5 rho-6 rho-7 RhoGEF2 Ric Rim Rim2 RNASEK robo1 robo2 robo3 rst rt ru rumpel S2P salt sax Sb sbm SCaMC Scamp Scgalpha Scgbeta Scgdelta
scrib Sdc SdhAL SdhC SdhCL SdhD sdk sea Sec61alpha Sec61gamma Sec71 SecCl sei Sema1b senju Ser SerT sesB sev Sfxn1-3 Sfxn2 Sgp shakB shams Shaw
Shawl shd shg side side-II side-III side-IV side-V side-VI side-VII side-VIII sinu sit SLC22A Slc25A46a Slc25A46b SLC5A11 Slh slif Slmap Sln smal smo smog Smvt
snky sns snu Snx1 sordd1 sordd2 sotv SP1029 spag4 spas Spase12 Spase22-23 Spase25 Spg7 spo SPoCk spok SPR Spred Spt Sr-CI Sr-CII Sr-CIII Sr-CIV Srg2
Sry-alpha SsRbeta st Start1 stas ste24a stet stj stmA stnB stol Stoml2 Stt3A Stt3B stum sty subdued Sur Surf1 Surf4 sws Syb Syn1 Syngr Syx13
Syx17 Syx1A Syx4 Syx5 Syx6 Syx7 Syx8 tank Tapdelta Targ Tbh tctn Tehao tei Ten-a Ten-m teq tgy Tie Tim23 tinc tipE tkv Tl Tmc
TMEM216 Tmem63 Tmhs Tmtc1 Tmtc2 Tmtc3 Tmtc4 Toll-4 Toll-6 Toll-9 tor Tpc1 Tpc2 tpr TRAM trol Trpgamma Trpm Trpml Tspo ttm50 tutl tw twr Tyler
Ucp4A Ucp4B Ugalt Ugt301D1 Ugt302E1 Ugt302K1 Ugt303A1 Ugt35C1 Ugt35D1 Ugt35E1 Ugt36D1 Ugt36E1 Ugt36F1 Ugt49B1 Ugt49B2 Ugt49C1 Ugt50B3 uif unc-5 unc80 UQCR-11 UQCR-11L UQCR-14 UQCR-14L UQCR-C2
uzip VAChT Vamp7 Vang Vap33 Vha100-1 Vha100-2 Vha100-3 Vha100-4 Vha100-5 VhaAC45RP VhaM9.7-a VhaM9.7-b VhaM9.7-c VhaM9.7-d VhaSFD Vinc Vmat Vps26 vsg Vti1a Vti1b w wfs1 wg
whd wit witty wnd Wsck wtrw wun wun2 wwk yin Yip1d1 Ykt6 yl YME1L Zdhhc8 Zip102B Zip42C.1 Zip42C.2 Zip48C Zip71B Zip88E Zip89B Zip99C ZnT33D ZnT35C
ZnT41F ZnT49B ZnT86D zyd

Genes annotated directly: is active in, IBA (101):
Aldh-III amon BBS9 c-cup CG12056 CG13101 CG14411 CG14515 CG1513 CG15719 CG16957 CG17906 CG2224 CG30392 CG31717 CG32576 CG32647 CG33506 CG34348 CG3566 CG3961 CG42271 CG42404 CG43367 CG43798
CG4480 CG5276 CG6282 CG6299 CG6479 CG6607 CG6959 CG7295 CG7565 CG7601 CG7702 CG8401 CG8841 CG9135 CG9555 ck Cyt-b5 dachs Dgkepsilon didum Drp1 fwd GlcT HisT Hsc70-3
l(2)34Fc MFS9 MSBP Myo10A Myo28B1 Myo81F Ocrl Orp8 Osi1 Osi10a Osi10b Osi11 Osi12 Osi13 Osi14 Osi15 Osi16 Osi17 Osi18 Osi19 Osi2 Osi20 Osi21 Osi23 Osi24
Osi3 Osi4 Osi5 Osi6 Osi7 Osi8 Osi9 Parp16 Pi3K59F Pkd2 Rab10 RabX4 RhoGDI Sbf Sgt shot sif stv Synj t-cup Tango5 Vha14-1 Vha14-2 Vps39 Vps51
zda

Genes annotated directly: located in, ISM (13):
- Fatp2 (Fatty acid transport protein 2)
- CG43321 (uncharacterized protein)
- Syt14 (Synaptotagmin 14)
- Pgant9 (Polypeptide N-Acetylgalactosaminyltransferase 9)
- Syt12 (Synaptotagmin 12)
- NimC3 (Nimrod C3)
- CG43954 (uncharacterized protein)
- CG9399 (uncharacterized protein)
- Sytalpha (Synaptotagmin alpha)
- CG43277 (uncharacterized protein)
- CG9396 (uncharacterized protein)
- CG43915 (uncharacterized protein)
- Atg9 (Autophagy-related 9)

Genes annotated directly: is active in, IBA | located in, IEA (142):
Alg7 alpha-Man-Ib anne bark brv1 brv2 brv3 CG10171 CG10226 CG10345 CG11000 CG1208 CG12121 CG1213 CG12376 CG12490 CG13016 CG13223 CG13743 CG14435 CG14605 CG14606 CG14743 CG14744 CG15096
CG15406 CG15408 CG17660 CG1824 CG2003 CG2698 CG2736 CG30265 CG30344 CG3036 CG30394 CG31100 CG31140 CG31321 CG3156 CG31741 CG32087 CG3285 CG33281 CG33282 CG3529 CG3632 CG3649 CG3702 CG3770
CG3829 CG40006 CG42395 CG42514 CG4293 CG4332 CG4607 CG4686 CG5157 CG5348 CG5850 CG5938 CG6484 CG6870 CG6978 CG7091 CG7227 CG7272 CG7582 CG7881 CG7882 CG8008 CG8046 CG8135 CG8249
CG9825 CG9826 CG9864 Ctl1 Ctl2 dsb dtn emp G6P Glut1 Jwa lovit Mdr49 Mdr50 Mdr65 MFS1 MFS10 MFS12 MFS14 MFS15 MFS17 mol mt:Cyt-b NaPi-T nebu
ninaD NKAIN nompC Orai pes Picot pippin por santa-maria Sec61beta SERCA Serinc Shab Shal Slc45-1 slv Snmp1 Snmp2 spict sut1 sut2 sut3 sut4 Tango9 TM9SF2
TM9SF3 TM9SF4 Tmem131 Tmep TORIP Tret1-1 Tret1-2 Vha16-1 Vha16-2 Vha16-3 Vha16-4 Vha16-5 VhaPPA1-1 VhaPPA1-2 wus ZnT63C ZnT77C

Genes annotated directly: located in, IEA; ISM (6):
- Syt4 (Synaptotagmin 4)
- Rph (Rabphilin)
- Syt1 (Synaptotagmin 1)
- Syt7 (Synaptotagmin 7)
- CG3792 (uncharacterized protein)
- Sytbeta (Synaptotagmin beta)

Genes annotated directly: located in, ISS; IEA (18):
- Tace (tace)
- CG11437 (uncharacterized protein)
- ItgaPS5 (Integrin alphaPS5 subunit)
- RpS8 (Ribosomal protein S8)
- alpha4GT2 (alpha1,4-galactosyltransferase 2)
- CG11426 (uncharacterized protein)
- CG6836 (uncharacterized protein)
- Chs2 (Chitin synthase 2)
- laza (lazaro)
- Snapin (SNAP associated protein)
- ItgaPS4 (Integrin alphaPS4 subunit)
- Meltrin (meltrin)
- kuz (kuzbanian)
- mmd (mind-meld)
- Kul (Kuzbanian-like)
- Ac76E (Adenylyl cyclase 76E)
- CG11425 (uncharacterized protein)
- Gapvd1 (GTPase activating protein and VPS9 domains 1)

Genes annotated directly: located in, ISS (13):
- CenB1A (Centaurin beta 1A)
- CenG1A (Centaurin gamma 1A)
- CG10359 (uncharacterized protein)
- CG1889 (uncharacterized protein)
- CG30281 (uncharacterized protein)
- CG8642 (uncharacterized protein)
- drongo (drongo)
- INPP5E (Inositol polyphosphate 5-phosphatase E)
- mthl14 (methuselah-like 14)
- Rab3-GEF (Rab3 GDP-GTP exchange factor)
- Rich (RIC1 homolog)
- Rlip (Ral interacting protein)
- Snap25 (Synaptosomal-associated protein 25kDa)

Genes annotated directly: is active in, ISS | located in, IEA (4):
CG30379 Mics1 Nmda1 CG2076

Genes annotated directly: is active in, IBA | located in, IEA; ISS (4):
- CG30345 (uncharacterized protein)
- CG31678 (uncharacterized protein)
- CG5281 (uncharacterized protein)
- Glut3 (Glucose transporter type 3)

Genes annotated directly: located in, IEA; ISS (66):
galene, ppk6, ppk26, ppk31, CG1801, ppk28, ppk3, ppk7, CG11262, ppk24, mthl11, CG9706, ppk23, heix, ppk5, ldd, ppk15, bves, ppk27, CG1090, CG8908, Eato, rpk, ppk19, ppk30,
CG1688, ppk8, CG42816, ppk12, mthl12, ppk25, SLO2, CG33090, CG1494, CG13801, CG34396, ppk29, CG43155, Rap2l, ppk10, ChT, ppk14, CG31693, CG42594, ppk9, hoe1, Abca3, mthl13, ppk11, ppk18,
ClC-c, CG43672, CG2975, ppk17, ppk21, CG10864, ppk16, CG31213, sand, ppk13, ppk, ppk22, ClC-b, CG6052, C1GalTA, hoe2

Shown not to apply (1):
- Sdr (Secreted decoy of InR): located in, IKR PMID:23307869

Complexes and other annotated entities (2):
- Gamma-secretase complex: located in, NAS PMID:12660785
- Signal recognition particle receptor complex: located in, NAS PMID:15901661
